Cell type: shoot, root
Species: Oryza sativa
Database: Plant Cell Marker DataBase
Plant Ontology: PO:0000042
Tissue: root

Markers, experimental evidence (1):
- LOC_Os01g02890: PMID 21928114
